Gene set: DG(18:0/0:0/20:3n6)
Species: Homo sapiens
Database: Harmonizome dataset HMDB Metabolites of Enzymes
Link: http://www.hmdb.ca/metabolites/HMDB56051
Set type: metabolite
Association: protein-metabolite associations by manual literature curation
Measurement: association by literature curation

Genes (108):
- DGKH (diacylglycerol kinase eta)
- GMIP (GEM interacting protein)
- CHPT1 (choline phosphotransferase 1)
- SGMS1 (sphingomyelin synthase 1)
- DGAT2L6 (diacylglycerol O-acyltransferase 2 like 6)
- ARHGAP45 (Rho GTPase activating protein 45)
- AWAT2 (acyl-CoA wax alcohol acyltransferase 2)
- PRKCZ (protein kinase C zeta)
- PLCB1 (phospholipase C beta 1)
- PLCD4 (phospholipase C delta 4)
- RAF1 (Raf-1 proto-oncogene, serine/threonine kinase)
- PNPLA3 (patatin like domain 3, 1-acylglycerol-3-phosphate O-acyltransferase)
- MYO9B (myosin IXB)
- DGKB (diacylglycerol kinase beta)
- VAV3 (vav guanine nucleotide exchange factor 3)
- LIPG (lipase G, endothelial type)
- LIPF (lipase F, gastric type)
- ROCK1 (Rho associated coiled-coil containing protein kinase 1)
- TRPC7 (transient receptor potential cation channel subfamily C member 7)
- DGKG (diacylglycerol kinase gamma)
- TRPC3 (transient receptor potential cation channel subfamily C member 3)
- PRKD1 (protein kinase D1)
- CDC42BPA (CDC42 binding protein kinase alpha)
- PNLIP (pancreatic lipase)
- PRKCQ (protein kinase C theta)
- PLEKHM3 (pleckstrin homology domain containing M3)
- SGMS2 (sphingomyelin synthase 2)
- PGS1 (phosphatidylglycerophosphate synthase 1)
- PRKCI (protein kinase C iota)
- DEF8 (differentially expressed in FDCP 8 homolog)
- PLCG1 (phospholipase C gamma 1)
- UNC13A (unc-13 homolog A)
- ARHGAP29 (Rho GTPase activating protein 29)
- KSR1 (kinase suppressor of ras 1)
- PLCB3 (phospholipase C beta 3)
- PNLIPRP1 (pancreatic lipase related protein 1)
- CEL (carboxyl ester lipase)
- RAPGEF2 (Rap guanine nucleotide exchange factor 2)
- PITPNM1 (phosphatidylinositol transfer protein membrane associated 1)
- UNC13B (unc-13 homolog B)
- PLCD3 (phospholipase C delta 3)
- DGKQ (diacylglycerol kinase theta)
- PNLIPRP3 (pancreatic lipase related protein 3)
- PNLIPRP2 (pancreatic lipase related protein 2 (gene/pseudogene))
- LPL (lipoprotein lipase)
- DAGLA (diacylglycerol lipase alpha)
- PRKD2 (protein kinase D2)
- DGKD (diacylglycerol kinase delta)
- ARAF (A-Raf proto-oncogene, serine/threonine kinase)
- DGKI (diacylglycerol kinase iota)
- PRKCA (protein kinase C alpha)
- AGK (acylglycerol kinase)
- BRAF (B-Raf proto-oncogene, serine/threonine kinase)
- PLCB4 (phospholipase C beta 4)
- AWAT1 (acyl-CoA wax alcohol acyltransferase 1)
- RASGRP1 (RAS guanyl releasing protein 1)
- CDS2 (CDP-diacylglycerol synthase 2)
- PRKCD (protein kinase C delta)
- DGKA (diacylglycerol kinase alpha)
- AKAP13 (A-kinase anchoring protein 13)
- PLCD1 (phospholipase C delta 1)
- DGKK (diacylglycerol kinase kappa)
- SLC27A1 (solute carrier family 27 member 1)
- DGAT2 (diacylglycerol O-acyltransferase 2)
- PLPP1 (phospholipid phosphatase 1)
- PRKCG (protein kinase C gamma)
- PLPP3 (phospholipid phosphatase 3)
- LIPE (lipase E, hormone sensitive type)
- PRKD3 (protein kinase D3)
- RASSF1 (Ras association domain family member 1)
- MOGAT2 (monoacylglycerol O-acyltransferase 2)
- PCYT1A (phosphate cytidylyltransferase 1A, choline)
- PRKCB (protein kinase C beta)
- CIT (citron rho-interacting serine/threonine kinase)
- PLCH1 (phospholipase C eta 1)
- CDC42BPG (CDC42 binding protein kinase gamma)
- PLCB2 (phospholipase C beta 2)
- MOGAT1 (monoacylglycerol O-acyltransferase 1)
- GAL3ST1 (galactose-3-O-sulfotransferase 1)
- KSR2 (kinase suppressor of ras 2)
- DGAT1 (diacylglycerol O-acyltransferase 1)
- LIPC (lipase C, hepatic type)
- ROCK2 (Rho associated coiled-coil containing protein kinase 2)
- CDS1 (CDP-diacylglycerol synthase 1)
- MOGAT3 (monoacylglycerol O-acyltransferase 3)
- PLPP2 (phospholipid phosphatase 2)
- VAV2 (vav guanine nucleotide exchange factor 2)
- CDC42BPB (CDC42 binding protein kinase beta)
- DAGLB (diacylglycerol lipase beta)
- TNS2 (tensin 2)
- PLCH2 (phospholipase C eta 2)
- PRKCE (protein kinase C epsilon)
- PLCG2 (phospholipase C gamma 2)
- ARHGEF2 (Rho/Rac guanine nucleotide exchange factor 2)
- UNC13C (unc-13 homolog C)
- PNPLA4 (patatin like domain 4, phospholipase and triacylglycerol lipase)
- PNPLA2 (patatin like domain 2, triacylglycerol lipase)
- RASGRP2 (RAS guanyl releasing protein 2)
- PLCZ1 (phospholipase C zeta 1)
- TRPC6 (transient receptor potential cation channel subfamily C member 6)
- PRKCH (protein kinase C eta)
- RASGRP4 (RAS guanyl releasing protein 4)
- PLCE1 (phospholipase C epsilon 1)
- DGKE (diacylglycerol kinase epsilon)
- ARHGEF28 (Rho guanine nucleotide exchange factor 28)
- PLEKHM1 (pleckstrin homology and RUN domain containing M1)
- STAC3 (SH3 and cysteine rich domain 3)
- CDIPT (CDP-diacylglycerol--inositol 3-phosphatidyltransferase)
